Organism: Homo sapiens
Source: Harmonizome dataset GAD Gene-Disease Associations
Set type: disease
Association: gene-disease associations curated from genetic association studies
Measurement: genetic association by data aggregation from genome-wide association and other genetic association studies

Genes (98):
LAMB1, IGF1R, PGGHG, CHRNA3, RFTN1, MMP9, PLK2, MMP25, TXNDC5, TIMP3, PAPPA2, GOT2, FBLN2, PTPRO, FIBIN, GPR61, AATF, CFB, GPC5, RPL28, ADAMTS5, LAMA3, CLIC6, PDIA4, MFGE8,
LDLRAD4, SPP1, CLCA1, MMP3, HAPLN1, SACK1F, FN1, ACER3, COL6A3, LIX1, COX7A2L, RPS18, ATP5PB, GLRB, GPNMB, NDUFC2, RARRES1, MPC1, ADCY1, COL17A1, GABRG2, CCN3, PRICKLE1, RPS9, RGS6,
PHYH, POSTN, MAP4, EGF, C3, LPL, HIBADH, MATN2, NDUFAF1, TPD52, DSPP, LTF, MMP20, MATN1, MTR, SMPD2, RPL12, LAMC1, SOHLH2, THBS4, MMP7, PEG3, ECI2, SPARCL1, TGFB2,
SLC16A7, C7, ATP5F1C, GPC6, FMO5, TMEM92, OSMR, KERA, SP2, GABRA4, FA2H, RHOBTB3, MMP8, CXCL14, FLRT2, COL15A1, ANTXR1, GABRP, RPL15, LACC1, ADRA2A, POLR1D, DCN

Gene list: kidney aging
disease cluster belonging to disease group aging (Genetic Association Database)
